Organism: Mus musculus
Source: Enrichr library MGI Mammalian Phenotype Level 4 2024
Set type: genes associated with a phenotype
Resource: http://www.informatics.jax.org/

Genes (19):
- Amph (amphiphysin)
- Ap1s2 (adaptor-related protein complex 1, sigma 2 subunit)
- Caly (calcyon neuron-specific vesicular protein)
- Cc2d1a (coiled-coil and C2 domain containing 1A)
- Cdh2 (cadherin 2)
- Cltb (clathrin light chain B)
- Dbnl (drebrin-like)
- Dnajc6 (DnaJ heat shock protein family (Hsp40) member C6)
- Dnm1 (dynamin 1)
- Ip6k1 (inositol hexaphosphate kinase 1)
- Itsn1 (intersectin 1 (SH3 domain protein 1A))
- Pacsin1 (protein kinase C and casein kinase substrate in neurons 1)
- Pip5k1c (phosphatidylinositol-4-phosphate 5-kinase, type 1 gamma)
- Snap91 (synaptosomal-associated protein 91)
- Stx1a (syntaxin 1A (brain))
- Stx1b (syntaxin 1B)
- Syn1 (synapsin I)
- Tbc1d24 (TBC1 domain family, member 24)
- Unc13a (unc-13 homolog A)

Gene set: Abnormal Synaptic Vesicle Recycling MP:0004770
